Organism: Mus musculus
Source: miEAA, miRPathDB GO Biological process mature

microRNAs (2):
- mmu-miR-16-5p
- mmu-miR-653-5p

microRNA set: dicarboxylic acid metabolic process
